Organism: Homo sapiens
Source: DisGeNET, all sources
Class: Disease or Syndrome

Score 0.3 or more (1):
CDH2

Score 0.1 to 0.3 (30):
DCC, RAD51, ANOS1, NTN1, DNAL4, CREBBP, DUSP6, EP300, FGF8, FGFR1, SOX10, TACR3, HESX1, FGF17, HS6ST1, SEMA3A, CEP152, FLRT3, NSMF, IL17RD, CHD7, WDR11, KNL1, PROK2, SPRY4,
KISS1R, PROKR2, CCDC141, FEZF1, LINC01917

Score below 0.1, mostly text-mined (8):
MEF2C, RAD51B, SCN8A, SMN1, SMN2, NTNG1, POMK, GDF6

Disease: Mirror movements disorder
UMLS: C0454455
